Gene set: Ewing'S Sarcoma Of Bone
Species: Homo sapiens
Database: Harmonizome dataset DisGeNET Gene-Disease Associations
Link: https://www.disgenet.org/browser/0/1/0/C0585474
Set type: disease
Association: gene-disease associations curated from genetic association studies
Measurement: genetic association by data aggregation from genome-wide association and other genetic association studies

Genes (10):
- ABCC1 (ATP binding cassette subfamily C member 1 (ABCC1 blood group))
- ABCC3 (ATP binding cassette subfamily C member 3)
- ERBB2 (erb-b2 receptor tyrosine kinase 2)
- MARCKSL1 (MARCKS like 1)
- NEU1 (neuraminidase 1)
- NEURL1 (neuralized E3 ubiquitin protein ligase 1)
- RAF1 (Raf-1 proto-oncogene, serine/threonine kinase)
- RNASE3 (ribonuclease A family member 3)
- SMUG1 (single-strand-selective monofunctional uracil-DNA glycosylase 1)
- WLS (Wnt ligand secretion mediator)
